Gene set: gadd45a
Organism: Homo sapiens
Source: Harmonizome dataset GeneRIF Biological Term Annotations
Set type: biological term
Association: gene-biological term associations from literature-supported statements describing functions of genes
Measurement: association by literature curation
growth arrest and DNA-damage-inducible, alpha. This gene is a member of a group of genes whose transcript levels are increased following stressful growth arrest conditions and treatment with DNA-damaging agents. The protein encoded by this gene responds to environmental stresses by mediating activation of the p38/JNK pathway via MTK1/MEKK4 kinase. The DNA damage-induced transcription of this gene is mediated by both p53-dependent and -independent mechanisms. Alternatively spliced transcript variants encoding distinct isoforms have been found for this gene.[provided by RefSeq, Dec 2010] (NCBI Entrez Gene Database, 1647)

Genes (33):
RUNX1, CDK1, PER2, MAPK8, FLT1, CCNB1, BTG2, HMGB1, IDH1, CEBPD, TXN, TAF6, NAMPT, ESR2, CDKN2A, NPM1, GADD45A, TARID, BUB1B, FOXO3, APEX1, IDH2, TP53, AURKA, HUS1,
RB1, MRE11, TDG, TOB1, PDE4B, DNMT3A, GADD45B, PCNA
